# Abnormal Large Intestine Morphology MP:0000489

Organism: Mus musculus
Source: Enrichr library MGI Mammalian Phenotype Level 4 2024
Set type: genes associated with a phenotype
Resource: http://www.informatics.jax.org/

Genes (14):
Agr2 Atp7a Cirsr Cmip Gnai2 Il10 Il10rb Mycn Ret Runx3 Slc5a1 Smad4 St6galnac1 Tlx2
